Set: CELF2
Species: Homo sapiens
Database: Harmonizome dataset Pathway Commons Protein-Protein Interactions
Description: CUGBP, Elav-like family member 2. Members of the CELF/BRUNOL protein family contain two N-terminal RNA recognition motif (RRM) domains, one C-terminal RRM domain, and a divergent segment of 160-230 aa between the second and third RRM domains. Members of this protein family regulate pre-mRNA alternative splicing and may also be involved in mRNA editing, and translation. Alternative splicing results in multiple transcript variants encoding different isoforms. [provided by RefSeq, Jul 2008] (NCBI Entrez Gene Database, 10659)
Link: http://www.ncbi.nlm.nih.gov/gene/10659
Set type: interacting protein
Association: protein-protein associations from low-throughput or high-throughput protein-protein interaction data
Measurement: association by data aggregation

Genes (852):
RAP2B, CCT2, MDN1, HNRNPL, SNX3, RCBTB1, KANK2, CSTF2, CFAP410, RECQL, ARL2, LARP4B, MAGOH, SF3A1, ILK, CLTB, H1-4, GLUD1, ESYT1, EIF4A1, SNRPA, CCT4, RCC1, FXR1, ACTR1A,
PRPF19, PA2G4, PGAM5, EEF1E1, FLYWCH1, DHX15, PCBP1, DECR1, BZW2, NXF1, DHX8, CAPRIN1, RPS19BP1, LGALS1, TXN, MYH2, DIMT1, ERI2, SACK1H, GAPDH, RPL17, PRDX3, ARPC4, USP10, GNAI3,
ARHGEF1, ENKD1, CFL1, CORO1B, PPP2R1A, FIS1, UBE2M, SNRNP48, SIPA1, PRPF31, BAG2, GAR1, PUF60, ALDH1B1, STIP1, USP15, FAM110B, NDUFS3, VPS35, SMARCB1, NDUFA5, H2BC11, HDLBP, HNRNPLL, FLNA,
TMEM33, PDCD10, RBM3, RALY, RPS7, EIF4B, TNPO1, SCN3A, MCM2, CHAF1A, TAF15, DDX3X, H2BC12L, PFKP, MARS1, ANAPC10, RFC4, HSPB1, RPL24, RPL5, CBX3, RPL29, NDUFA9, SRSF11, PRPS2,
RPL14, PRC1, SAR1A, ABL1, HSPA9, LRRC59, HMGB1, ENO1, TRMT6, HNRNPM, MRPL13, SLC25A1, DHX30, PNO1, RNH1, RASAL3, NUP50, PSMC6, ACTBL2, DHX9, ASH2L, HMGB2, SRP14, BCAS2, PCM1,
FARSB, CSNK1D, TRMT61A, H1-3, YIPF1, PICALM, RPL27A, IDI1, SRRT, RER1, MPP1, HNRNPA3, CCDC59, CKAP5, CSTF1, NOL8, MYBBP1A, XAB2, VAT1, PPIL1, EIF3A, GSTP1, IARS1, COMT, VASP,
AHNAK, MKI67, MACF1, EHHADH, CLTC, NAPA, EPN1, RPL28, SLIRP, ARL8B, RPS11, LSM3, LRBA, NAA15, PAICS, RPL8, CWF19L1, U2AF1, HNRNPA0, SET, SF3B5, UPF2, CAPZB, PSMA6, IK,
OGT, AP2A2, RTCB, HNRNPAB, LSM7, G6PD, RPLP2, TOPBP1, G3BP1, ATP5F1A, RPS16, H4C6, CTNNA1, CLIC5, RPS25, AIMP2, PHGDH, PELP1, NHP2, LARP1, VIPAS39, CNBP, RAB11B, EIF3C, DNAJA2,
RPS17, GTSE1, APOBEC1, POLDIP3, LARS1, SNAP23, KLF16, SFPQ, RABAC1, AP3B1, WDR48, ARL1, STON2, COL1A1, NONO, TCF20, FLII, MAZ, SERBP1, TEX15, EWSR1, RBM10, EMG1, RTCA, AQR,
CCDC77, ESS2, ACLY, TRIP11, MTHFD1, RAE1, ITGAV, KCNAB1, MYL6, RPS15A, LCP1, PRMT5, MCM6, SNRNP70, ANXA1, STRAP, SUPT5H, DDX17, CPSF3, IPO4, BBS9, SNRPB2, STX4, DIAPH1, ATP5F1C,
RAB5C, ALYREF, BACH1, ILF3, MATR3, YWHAB, RAMAC, HNRNPA2B1, RPL12, DLD, FYTTD1, RPL21, C1QBP, PRPF3, PRKCB, APOBEC3C, TSLIG3B, DNAJB1, QARS, CSNK2B, MSH2, EIF3L, U2AF2, ZC3HAV1, SNRNP35,
FLOT1, SYMPK, YWHAG, FDFT1, MRTO4, THRAP3, RPS15, PSMD11, MARCKS, TMED10, DES, VPS28, LSM12, RBMS1, KARS1, UNC45A, BET1, ARCN1, HNRNPA1, ISY1, RPL23, TERF2, COX5B, RNPC3, RPA2,
PPIH, EIF3M, SMARCAL1, SRSF7, MPG, EEF1B2, GALE, FRG1, LENG1, NEFM, ZNF768, HMGA1, SEC61B, SRSF6, RCC2, GSTO1, ATP6V1B2, CSNK1E, FLNB, PDCD5, ILF2, TNRC6C, POLD2, SNRPA1, LIG3,
GCN1, RSU1, PABPN1, IER3IP1, PSMB2, ANXA2, VPS26A, CDC23, QKI, YES1, CEP55, RBBP4, APP, HOXC8, AIMP1, PIMREG, RPS23, SNRPB, SMARCA5, SRI, NAA38, PTBP2, HNRNPD, CLASP1, XPO1,
SNRPD1, AP2M1, UBC, HDAC1, PRMT1, SMAP2, HNRNPH2, CNOT12, CDC14A, BROX, HNRNPU, THOC2, H2AC1, NARF, SACS, ST13, MARK2, RAVER1, PUS7L, RBFOX2, NUDT21, EIF2S3, CDK2, DARS1, FEN1,
ALDOA, HIRA, PSPC1, TUBB4B, HOXB9, VAPA, SCAF11, RPS3, SEPTIN2, DYNLL2, RAB23, STOM, EIF3D, GATAD2A, BMP2K, EIF3F, RPL23A, SRSF2, TPR, RPS14, CDK17, POLD3, ACTN4, RPS12, PTBP3,
KCNAB2, MCM3, MYL12B, MSANTD4, RBMX, NUP205, MTHFD1L, G3BP2, ARPC3, CLIC2, XRCC5, RBM22, H1-10, PLEC, PDLIM5, BANF1, TARS1, OLA1, ARHGEF2, CPSF7, SEC22B, MED30, IGF2R, COPE, ANP32B,
BCL7C, HNRNPUL1, UPF1, RAB35, RBM14, CPSF1, EPS15, RPL31, PDHB, YTHDF2, PSMB3, MRPS6, CACYBP, STAU1, ZMAT5, TUBB6, HNRNPH1, TFRC, SF3B3, CROCC, IGF2BP3, TARDBP, DDX47, SNRPE, RPL26,
TP53, UBE2N, IPO5, NOB1, MSX1, TLN1, MAPRE1, FLOT2, NSRP1, RFC1, MRPS34, CPSF2, RPL13A, DIS3, HSP90AA1, NOP58, RPS28, CSE1L, TMPO, PTGS2, SUB1, SSRP1, ABCF1, BCLAF1, CIRBP,
YWHAH, PDAP1, SRRM1, PHF5A, YTHDF3, PPP2CA, HNRNPDL, AP2A1, EFTUD2, GMPS, BUD23, GLRX3, HADHB, CDC42EP1, KPNB1, EIF4G2, MAP1S, LASP1, TENT4A, TRIM25, ITGA4, TUBA1C, RPRD1A, LAGE3, MRPS28,
SNRPD2, MRPS23, TSLIG3A, TUBB, YBX1, RRP36, RPN1, CDC42, XRCC6, TPM3, EIF3K, ERLIN2, RFC5, PABPC1, MYL12A, ASF1A, HERC1, RPL7, SEC24B, HMMR, TNPO2, GFAP, RNMT, IQGAP3, GRB2,
PSMD13, RPL35, DAZAP1, HLTF, PDCD6, MTREX, HNRNPK, CCT5, RPS26, HSPA1B, ZRANB2, PAFAH1B2, TRMT2A, RAC3, MED8, PSMA2, GDI2, RFC3, KRT18, FAU, ACTR3, CAMSAP2, HOXC9, SUGP2, RPS6,
POLR2A, PDCD7, KRT31, NUCLEOLIN, RBM39, PCMTD2, SPTBN1, EIF3G, UHRF1, SRSF5, SHMT2, RPS9, TFAM, AP2B1, RPS8, SUPT4H1, CNN2, RPS3A, GART, SRSF9, HNRNPF, SNU13, RPL32, RPS24, TIMM44,
WDR41, HIKESHI, TRIM33, HSPA5, POLG2, MTDH, DDX42, RAB1A, APC, NACA, RPL35A, ADGRV1, SNAP29, SEC23B, GEMIN5, CTPS1, SRP9, AARS1, EIF5, NCBP1, ZW10, SNRPD3, IQGAP1, RUVBL2, RAB8B,
HSD17B4, EIF4H, CCNT1, NDUFA2, RPS2, DDX21, MZT2B, MYL4, CPSF6, XPO5, RPL38, RAB7A, IMPDH2, DDX18, STXBP3, FN1, OTUD4, CSNK2A1, PSMB5, MAP7D2, TRAP1, SF3A3, LDHB, PGK1, DIAPH3,
HOXA9, GRIA4, TTLL12, YWHAQ, XPC, PTBP1, SEC24C, CAPZA1, CSTF3, H1-5, KHDRBS1, EPRS1, GTF2B, PCNA, NARS1, CNOT1, SYNCRIP, LRRFIP2, RBM15, H2AZ2, TRIM28, POLD1, MSH3, EEF2, IQCB1,
EIF3B, ACOT13, ZNF787, XRN2, SKA3, RB1CC1, CAMK2G, KPNA2, MAP4, RAC1, AFDN, CAND1, EIF4G1, RARS1, TIAL1, KRT1, SEPTIN9, EIF3I, PPID, PDIA6, CELF1, TF, NDUFV2, PARP1, PRKDC,
CPNE1, RAB10, FUS, HADHA, LSM4, RBM27, PKM, FERMT3, CMAS, XRCC1, PRDX6, RBM12, CCAR1, PRPF4, SEC16A, SND1, MDH2, PTGES3, PSMA5, HNRNPH3, SF1, KRT2, PABPC4, YWHAE, A1CF,
SERPINE1, RPL30, MSN, DDX1, RPL11, RPL37, LSM6, RBM42, YWHAZ, DDX6, TFCP2, RPL15, BAG6, DBR1, FUBP1, YKT6, KRT5, ESYT2, ARF6, SRSF3, LRPPRC, CAP1, RPL36A, EIF5B, TSN,
DCXR, COPB1, TMTC2, SREK1, ITGA5, TUBA1A, PFKL, TRMT112, GSTK1, SF3B2, LSM14A, ZFP91, LSM2, SRP19, ZYX, GIPC1, KIDINS220, EIF3H, COA5, TRIM21, RPS27, ARHGEF17, KLHL40, AKR1C1, AXIN1,
CSDE1, RBM26, RPA1, GSK3B, CLASP2, ATP5F1B, NUP155, SF3B1, FIP1L1, HNRNPR, HMGB3, POLR1C, UBE2L3, KHSRP, RPS13, PLS3, SACK1D, RPS29, SUPT16H, ACACA, NAT10, NUP210, RPS18, RAP1B, KRT10,
NECAP2, SCRIB, CORO1C, SRSF1, HSPG2, PSMG2, CAD, EPB41, RPL36, TK1, PCBP2, XIRP1, CAMSAP3, HEY1, RPS10, ELAVL1, PUS7, POLR2C, PSMG1, USP39, VCL, PSMB1, RFC2, PI4KA, DDX5,
GTF2I, SMCHD1, SSBP1, TTC9C, RPL10A, SETX, NAPG, TKT, NCOR1, MYH10, CLNS1A, MPO, RPL22, CTNNB1, LDHA, API5, FUBP3, RPL6, PUM1, CSNK1A1, SSB, SLC3A2, FSCN1, RBM4, PRRC2A,
VPS33B, HSPA8, NUDT16, CUL2, BUD31, RPL4, TIA1, ECPAS, RPS4X, TGM2, PHB1, MSH6, C1orf35, DAB2, GNL3L, MYH9, EIF3E, DNAJC9, RAN, MAP2, GTPBP4, ERH, DDX55, RTRAF, ITGB1,
NPM1, PPP1CA
